microRNA set: peptidyl-lysine monomethylation (GO:0018026)
Species: Homo sapiens
Database: miEAA, GO Annotations indirect mature

microRNAs (182):
hsa-miR-3975, hsa-miR-3184-5p, hsa-miR-128-3p, hsa-miR-4487, hsa-miR-3662, hsa-miR-6779-5p, hsa-miR-4434, hsa-miR-1297, hsa-miR-4680-3p, hsa-miR-3978, hsa-miR-942-5p, hsa-miR-4710, hsa-miR-30b-3p, hsa-miR-4252, hsa-miR-1229-3p, hsa-miR-548au-5p, hsa-miR-7106-5p, hsa-miR-4753-3p, hsa-miR-6883-5p, hsa-miR-3689a-3p, hsa-miR-761, hsa-miR-4320, hsa-miR-6884-5p, hsa-miR-4530, hsa-miR-559,
hsa-miR-548av-5p, hsa-miR-615-3p, hsa-miR-3133, hsa-miR-363-5p, hsa-miR-10b-5p, hsa-miR-186-5p, hsa-miR-155-5p, hsa-miR-6869-5p, hsa-miR-30e-5p, hsa-miR-127-3p, hsa-miR-5004-3p, hsa-miR-26b-5p, hsa-miR-3617-5p, hsa-miR-6785-5p, hsa-miR-6780a-5p, hsa-miR-7-5p, hsa-miR-19b-3p, hsa-miR-548ad-5p, hsa-miR-151a-3p, hsa-miR-4709-3p, hsa-miR-642b-3p, hsa-miR-26a-5p, hsa-miR-4659b-3p, hsa-miR-30c-5p, hsa-miR-532-3p,
hsa-miR-1255b-5p, hsa-miR-548k, hsa-miR-125b-5p, hsa-miR-1295b-5p, hsa-miR-6730-3p, hsa-miR-3130-5p, hsa-miR-649, hsa-miR-6799-5p, hsa-miR-6813-3p, hsa-miR-30c-2-3p, hsa-miR-194-5p, hsa-miR-5588-3p, hsa-let-7a-3p, hsa-miR-1-3p, hsa-miR-548as-5p, hsa-miR-628-5p, hsa-miR-6788-5p, hsa-miR-887-5p, hsa-miR-30a-5p, hsa-miR-30d-5p, hsa-miR-30c-1-3p, hsa-miR-32-5p, hsa-miR-302a-5p, hsa-miR-3915, hsa-miR-1253,
hsa-miR-485-5p, hsa-miR-641, hsa-miR-30b-5p, hsa-miR-6858-5p, hsa-miR-1227-3p, hsa-miR-6745, hsa-miR-3689c, hsa-miR-548a-5p, hsa-miR-1914-3p, hsa-miR-4659a-3p, hsa-miR-4482-5p, hsa-miR-526b-5p, hsa-miR-4261, hsa-miR-6516-5p, hsa-miR-1912-3p, hsa-miR-4764-5p, hsa-miR-218-5p, hsa-miR-6840-3p, hsa-miR-4531, hsa-miR-1236-3p, hsa-miR-1252-3p, hsa-miR-192-5p, hsa-miR-548bb-5p, hsa-miR-3681-3p, hsa-miR-484,
hsa-miR-8087, hsa-miR-6738-5p, hsa-miR-28-5p, hsa-miR-5194, hsa-miR-5004-5p, hsa-miR-4751, hsa-miR-6734-5p, hsa-miR-3619-5p, hsa-miR-149-3p, hsa-miR-6515-3p, hsa-miR-548ay-5p, hsa-miR-8054, hsa-miR-502-5p, hsa-miR-342-3p, hsa-miR-548c-5p, hsa-miR-3160-3p, hsa-miR-766-5p, hsa-miR-193b-3p, hsa-miR-4516, hsa-miR-3691-5p, hsa-miR-642a-3p, hsa-miR-4259, hsa-miR-5591-3p, hsa-miR-548i, hsa-miR-6794-5p,
hsa-miR-548ab, hsa-miR-548ap-5p, hsa-miR-4728-5p, hsa-miR-590-3p, hsa-miR-3165, hsa-miR-216a-3p, hsa-miR-6809-3p, hsa-miR-27b-5p, hsa-miR-130b-3p, hsa-miR-548b-5p, hsa-miR-548ar-5p, hsa-miR-548ae-5p, hsa-miR-34a-5p, hsa-miR-6716-5p, hsa-miR-548j-5p, hsa-miR-6875-3p, hsa-miR-3689b-3p, hsa-miR-6835-5p, hsa-miR-4716-3p, hsa-miR-5580-3p, hsa-miR-548y, hsa-miR-4678, hsa-miR-2467-5p, hsa-miR-1273h-5p, hsa-miR-548w,
hsa-miR-4425, hsa-miR-183-3p, hsa-miR-375-3p, hsa-miR-548o-5p, hsa-let-7a-5p, hsa-miR-5703, hsa-miR-6165, hsa-miR-4465, hsa-miR-455-3p, hsa-miR-548am-5p, hsa-miR-7855-5p, hsa-miR-423-5p, hsa-miR-571, hsa-miR-214-3p, hsa-miR-548d-5p, hsa-miR-320a-3p, hsa-miR-4778-3p, hsa-miR-27a-3p, hsa-miR-346, hsa-miR-1224-5p, hsa-miR-1255a, hsa-miR-548l, hsa-miR-4689, hsa-miR-548ak, hsa-miR-548h-5p,
hsa-miR-6499-3p, hsa-miR-24-3p, hsa-miR-548aq-5p, hsa-miR-558, hsa-miR-4316, hsa-miR-3188, hsa-miR-1197
